GO term: positive regulation of miRNA transcription
Species: Xenopus laevis
Database: Gene Ontology annotations
Description: Any process that activates or increases the frequency, rate or extent of microRNA (miRNA) gene transcription.
Identifier: GO:1902895
Synonyms: positive regulation of microRNA gene transcription; positive regulation of pri-miRNA gene transcription; positive regulation of pri-miRNA transcription by RNA polymerase II; positive regulation of pri-miRNA transcription from RNA polymerase II promoter; positive regulation of primary miRNA gene transcription; up regulation of pri-miRNA transcription from RNA polymerase II promoter
Parent terms: is a positive regulation of DNA-templated transcription; is a regulation of miRNA transcription; is a positive regulation of miRNA metabolic process
Regulates: positively regulates miRNA transcription
Aspect: biological process
Evidence codes: IEA electronic annotation

Genes annotated directly (2):
- srf.S (serum response factor S homeolog): acts upstream of or within, IEA
- srf.L (serum response factor L homeolog): acts upstream of or within, IEA
